# regulation of cilium movement

Organism: Xenopus tropicalis
Source: Gene Ontology annotations
Aspect: biological process
Evidence codes: IBA biological aspect of ancestor; IEA electronic annotation

Any process that modulates the rate, frequency, or extent of cilium movement, the directed, self-propelled movement of a cilium.

Genes annotated directly (3):
- drc1 (dynein regulatory complex subunit 1): involved in, IBA
- drc2 (dynein regulatory complex subunit 2): involved in, IBA
- cfap298 (cilia and flagella associated protein 298): acts upstream of or within, IEA

Further genes annotated to more specific terms (7):
gas2l2 cfap20 cfap69 cfap206 tacr3 tacr1 cyb5d1

Identifier: GO:0003352
Synonyms: regulation of microtubule-based flagellum movement
Parent terms: is a regulation of microtubule-based movement
Regulates: regulates cilium movement
Child terms with annotated genes: positive regulation of cilium movement (3); regulation of cilium beat frequency (4); regulation of cilium movement involved in cell motility (6)
